Gene list: Severe Combined Immunodeficiency
Species: Homo sapiens
Database: Enrichr library DisGeNET
Set type: genes associated with a disease
Resource: https://www.disgenet.org

Genes (216):
ABCE1, ABL1, ACTB, ACTN4, ACTR2, ADA, ADCP1, AICDA, AIRE, AK2, ALB, ANGPTL2, ANXA2, APCDD1, ATN1, AVP, B2M, BCL11B, BCL2, BTK, C1QBP, C3CER1, CAMP, CARD11, CASP3,
CCND1, CCND2, CD19, CD28, CD34, CD3D, CD3E, CD3G, CD40, CD40LG, CD82, CDH3, CDK2, CDK4, CDKN2A, CDR3, CEACAM3, CEACAM5, CEACAM7, CHD7, CORO1A, CSF2, CSF3, CTLA4, CXCR4,
CYBB, CYP2J2, DCLRE1A, DCLRE1C, DPP4, E2F1, EBI3, EMP2, ENG, EPCAM, EPHA2, EPHA3, ERBB2, ERVW-1, F3, FADD, FGF2, FOXM1, FOXN1, FOXP3, FUT1, GALNT3, GCY, GHR, GHRH,
GLB1, HGF, HIF1A, HIF3A, HLA-C, HPCA, HPGD, HPSE, IER3, IFNA1, IFNA13, IFNAR2, IFNG, IGHD7-27, IKBKB, IL10, IL13, IL15, IL17C, IL18R1, IL2, IL21, IL21R, IL22, IL23A,
IL2RA, IL2RB, IL2RG, IL4, IL5, IL6, IL7, IL7R, IL9, INA, JAK2, JAK3, KLF4, KLK6, KRT20, LBR, LCK, LDLR, LGALS1, LIG4, LINC00328, LINC01194, LRP5, LTF, MCOLN1,
MELTF, MIA, MIR17HG, MLANA, MME, MPL, MS4A1, MTA2, MTHFD1, MTHFD1L, MTOR, MUC1, NBN, NCAM1, NCF1, NLRP2, NLRP3, NME1, NNMT, NOD1, NOTCH1, OPN1SW, ORAI1, OXT, PAEP,
PAPPA, PAX1, PCNA, PDHX, PDLIM7, PDX1, PECAM1, PIK3CA, PIK3CB, PIK3CD, PIK3CG, PIK3R1, PLAU, PMCH, PNP, POTEF, PPARG, PRKDC, PRKG1, PRM3, PRMT6, PROM1, PSG2, PTGS2, PTPRC,
RAG1, RAG2, RASGRP3, RASSF1, RET, RFXAP, RMRP, ROBO1, RPS19, RTL1, SEMA6A, SLC3A2, SLC46A1, SMN1, SOAT1, SOX1, SP110, SPARC, SRGN, STAT1, STAT3, STAT5A, STIM1, STMN1, SYK,
TAPBP, TEK, TFRC, TGFBR1, THRB, TNF, TNFSF13B, TP53, TRBV20OR9-2, TTC7A, TYRP1, VEGFA, VPS52, VTN, XRCC4, ZAP70
